glial cell fate determination
Rattus norvegicus, Gene Ontology annotations

The cell fate determination process in which a cell becomes capable of differentiating autonomously into a glial cell regardless of its environment; upon determination, the cell fate cannot be reversed.

Identifier: GO:0007403
Parent terms: is a cell fate determination; part of glial cell fate commitment
Aspect: biological process
Evidence codes: ISO sequence orthology

Genes annotated directly (3):
- Ctnnb1 (catenin beta 1): acts upstream of or within, ISO
- Smarca4 (SWI/SNF related BAF chromatin remodeling complex subunit ATPase 4): acts upstream of or within, ISO
- Ntf3 (neurotrophin 3): acts upstream of or within, ISO
